Organism: Homo sapiens
Source: Harmonizome dataset DISEASES Text-mining Gene-Disease Association Evidence Scores
Set type: disease
Association: gene-disease associations from automated text-mining of biomedical literature
Measurement: association by text-mining

Genes (202):
XPA XPC ERCC2 ERCC5 POLH DDB1 ERCC4 DDB2 ERCC1 ERCC3 GTF2H4 RAD23B XRCC1 CETN2 POLM GTF2H5 CUL4A TP53 RAD23A XRCC3 CDK7 RPA1 FEN1 GPN1 REV1
OGG1 PCNA XAB2 LIG1 BRIP1 ERCC6 POLI DDX11L8 DDX11 ZNF830 IMMT RPA2 CSH2 RAD18 POLL ATM DHFR PTCH1 H2AX UBA2 CIAO2B RECQL APRT STN1 H2AC7
H2AC14 H2AZ2 H2AB2 MACROH2A2 H2AB1 H2AJ H2AC12 H2AC17 H2AC4 H2AC8 RNF111 H2AC11 CDA WRN PRIMPOL MACROH2A1 RECQL4 RAD54L RRM1 SMG1 LIG4 RPS3 MRE11 SFI1 TDP1
CAT ERCC8 GADD45A PHGDH TAF1 DDX21 CUL4B CCNH UNG SF3B3 ATR UVRAG CNTLN GLB1 RFC5 FES BRWD1 OTUD4 UBA1 RFC3 CEP164 PRKDC BRCA1 NEIL1 OTUD4P1
PSMD4 DNAH8 RFC4 HPRT1 HDAC2 TENT4A PPIE CHEK1 MSH2 CBX4 SMO ENY2 PRKN CYP1A1 SPHAR E2F1 XRCC5 CPSF1 DNMT3B REV3L MPG C1D RCHY1 PGPEP1 GSTP1
KAT2A SIRT1 MDM2 PDS5B PSMC5 NFE2L1 SUMO3 GSTA3 RFC1 GSTA2 GSTA4 FRRS1L PRPF19 GSTA1 LIG3 CDKN1A GTF2H1 SHH SUMO2 VILL MMS19 RSF1 HRAS GEN1 MC1R
TOP1 PUF60 YBX1 PARP1 TYMS EXO1 PYGO2 CIAO1 XRCC2 NMU SYCP1 MTHFR H2AC20 H2AC19 H2AC18 RAD50 RAD52 RNF2 TOP3A RFC2 JUN RNF4 CYP3A5 CALB1 KLK15
BAX RAD51 DGAT2L6 MAGED2 TPSG1 KEAP1 ACTB KCP NUDT1 HNMT KLF9 ACTG1 HERC2 MUS81 MGMT ZMPSTE24 DNA2 ADA WDHD1 RASA1 MSH6 ABL1 MBNL1 HMGA1 RNF34
SOD2 CDKN2A

Set: xeroderma pigmentosum
An autosomal recessive disease that is characterized by a deficiency in the ability to repair ultraviolet damage that has_material_basis_in autosomal recessive inheritance of DNA repair. (Human Disease Ontology, DOID_0050427)
